Gene list: selenium binding
Species: Homo sapiens
Database: Harmonizome dataset GO Molecular Function Annotations 2015
Description: Interacting selectively and non-covalently with selenium (Se). (Gene Ontology, GO_0008430)
Link: http://amigo.geneontology.org/amigo/term/GO:0008430
Set type: molecular function

Genes (15):
RPH3A SELENOP MIEN1 SELENOF GPX1 GPX4 DIO1 GPX3 SELENOW SELENBP1 SELENOV SELENOT DIO2 SELENOH SELENOS
